Relations of Homo sapiens MAPKAPK5 in MSigDB transcription factor motif sets, through Pathway Commons

MAPKAPK5 has its expression controlled by AR; CREB1.